Disease: hymenolepiasis
Species: Rattus norvegicus
Database: Rat Genome Database disease ontology annotations
Description: A parasitic helminthiasis infectious disease that involves infection of the bowel by Hymenolepis nana or Hymenolepis diminuta. The symptoms include diarrhea, gastrointestinal discomfort, itchy anus, poor appetite and weakness.
Identifier: DOID:10074
Synonyms: dwarf tapeworm infection; Hymenolepiases; Hymenolepis Infection; Hymenolepis Infections; hymenolepis infectious disease
Parent terms: is a parasitic helminthiasis infectious disease; is a Cestode Infections
Evidence codes: IEP expression pattern

Genes annotated directly (2):
- Tlr2 (toll-like receptor 2): IEP PMID:22209940
- Tlr4 (toll-like receptor 4): IEP PMID:22209940
